# Microphthalmos, Autosomal Recessive

Organism: Homo sapiens
Source: Harmonizome dataset DisGeNET Gene-Disease Associations
Set type: disease
Association: gene-disease associations curated from genetic association studies
Measurement: genetic association by data aggregation from genome-wide association and other genetic association studies

Genes (8):
SIX6 GDF3 ALDH1A3 RAX OTX2 VSX2 SOX2 PRSS56

Link: https://www.disgenet.org/browser/0/1/0/C4551977
